GO term: regulation of cell-substrate junction organization
Species: Gallus gallus
Database: Gene Ontology annotations
Description: Any process that modulates the frequency, rate or extent of cell-substrate junction organization.
Identifier: GO:0150116
Parent terms: is a regulation of cellular component organization
Regulates: regulates cell-substrate junction organization
Child terms with annotated genes: regulation of cell-substrate junction assembly (38); regulation of focal adhesion disassembly (6); positive regulation of cell-substrate junction organization (21); negative regulation of cell-substrate junction organization (13)
Aspect: biological process
Evidence codes: IEA electronic annotation

Genes annotated directly (1):
- LAMTOR2 (late endosomal/lysosomal adaptor, MAPK and MTOR activator 2): involved in, IEA

Further genes annotated to more specific terms (42):
- A0A8V1AFM6
- ABL1 (ABL proto-oncogene 1, non-receptor tyrosine kinase)
- ANKRD28 (ankyrin repeat domain 28)
- ARF6 (ADP ribosylation factor 6)
- ARHGAP6 (Rho GTPase activating protein 6)
- CAPN2 (calpain 2)
- COL16A1 (collagen type XVI alpha 1 chain)
- CUL5 (cullin 5)
- DLC1 (DLC1 Rho GTPase activating protein)
- DMTN (dematin actin binding protein)
- DUSP22 (dual specificity phosphatase 22)
- DUSP3 (dual specificity phosphatase 3)
- EFNA5 (ephrin A5)
- EPHA3 (EPH receptor A3)
- FAM107A (family with sequence similarity 107 member A)
- FERMT2 (fermitin family member 2)
- GREM1 (gremlin 1, DAN family BMP antagonist)
- IQSEC1 (IQ motif and Sec7 domain 1)
- ITGB1BP1 (integrin subunit beta 1 binding protein 1)
- KDR (kinase insert domain receptor)
- MACF1 (microtubule-actin crosslinking factor 1)
- MMP2 (matrix metallopeptidase 2)
- MYOC (myocilin)
- NRP1 (neuropilin 1)
- PAK4 (p21 (RAC1) activated kinase 4)
- PEAK1 (pseudopodium enriched atypical kinase 1)
- PHLDB2 (pleckstrin homology like domain family B member 2)
- PIK3R1 (phosphoinositide-3-kinase regulatory subunit 1)
- PPM1F (protein phosphatase, Mg2+/Mn2+ dependent 1F)
- PRKCA (protein kinase C alpha)
- PTEN (phosphatase and tensin homolog)
- PTK2 (protein tyrosine kinase 2)
- PTPRJ (protein tyrosine phosphatase, receptor type J)
- RAC1 (ras-related C3 botulinum toxin substrate 1 (rho family, small GTP binding protein Rac1))
- RCC2 (regulator of chromosome condensation 2)
- RHOU (ras homolog family member U)
- RNF7 (ring finger protein 7)
- SLK (STE20 like kinase)
- TEK (TEK receptor tyrosine kinase)
- THY1 (Thy-1 cell surface antigen)
- VCL (vinculin)
- VEGFA (vascular endothelial growth factor A)
